Organism: Bos taurus
Source: Gene Ontology annotations
Aspect: biological process
Evidence codes: IBA biological aspect of ancestor; IEA electronic annotation

Genes annotated directly (2):
- RRP8 (ribosomal RNA processing 8): involved in, IBA; IEA
- SIRT2 (sirtuin 2): involved in, IBA

Genes annotated directly: involved in, IEA (4):
- SMARCA5 (SWI/SNF related, matrix associated, actin dependent regulator of chromatin, subfamily a, member 5)
- BEND3 (BEN domain containing 3)
- SIRT1 (sirtuin 1)
- SUV39H1 (SUV39H1 histone lysine methyltransferase)

GO term: rDNA heterochromatin formation
The formation of heterochromatin at ribosomal DNA, characterized by the modified histone H3K9me3.
Identifier: GO:0000183
Synonyms: rDNA heterochromatin assembly
Parent terms: is a facultative heterochromatin formation; part of nucleolar chromatin organization
